Organism: Homo sapiens
Source: Gene Ontology annotations
Aspect: biological process
Evidence codes: IDA direct assay; IEA electronic annotation

Genes annotated directly (2):
- SLPI (secretory leukocyte peptidase inhibitor): involved in, IDA (negatively regulates translation; negatively regulates DNA-templated transcription) in interaction with taxon 536056 PMID:2467900; IDA (negatively regulates cell population proliferation) in interaction with taxon 536056 PMID:2467900
- ST6GALNAC1 (ST6 N-acetylgalactosaminide alpha-2,6-sialyltransferase 1): involved in, IEA

Complexes and other annotated entities (1):
- Fibrinogen complex: involved in, IDA in interaction with taxon 391295 PMID:25789245

Further genes annotated to more specific terms (109):
- APCS (amyloid P component, serum)
- APOBEC3H (apolipoprotein B mRNA editing enzyme catalytic subunit 3H)
- APOE (apolipoprotein E)
- BRD4 (bromodomain containing 4)
- C9JQL5
- CARD9 (caspase recruitment domain family member 9)
- CAV2 (caveolin 2)
- CCL3 (C-C motif chemokine ligand 3)
- CCL4 (C-C motif chemokine ligand 4)
- CCL5 (C-C motif chemokine ligand 5)
- CCL8 (C-C motif chemokine ligand 8)
- CCNK (cyclin K)
- CCNT1 (cyclin T1)
- CD74 (CD74 molecule)
- CDC42 (cell division cycle 42)
- CDK9 (cyclin dependent kinase 9)
- CFL1 (cofilin 1)
- CHD1 (chromodomain helicase DNA binding protein 1)
- CIITA (class II major histocompatibility complex transactivator)
- CSF1R (colony stimulating factor 1 receptor)
- CTDP1 (CTD phosphatase 1)
- CX3CR1 (C-X3-C motif chemokine receptor 1)
- DDX56 (DEAD-box helicase 56)
- EEA1 (early endosome antigen 1)
- EEF1A1 (eukaryotic translation elongation factor 1 alpha 1)
- EIF2AK4 (eukaryotic translation initiation factor 2 alpha kinase 4)
- EP300 (EP300 lysine acetyltransferase)
- FASN (fatty acid synthase)
- FBXL2 (F-box and leucine rich repeat protein 2)
- FCN1 (ficolin 1)
- FCN3 (ficolin 3)
- FMR1 (fragile X messenger ribonucleoprotein 1)
- GSN (gelsolin)
- HDAC1 (histone deacetylase 1)
- HMGA2 (high mobility group AT-hook 2)
- HPN (hepsin)
- IFI27 (interferon alpha inducible protein 27)
- IFITM1 (interferon induced transmembrane protein 1)
- IFITM2 (interferon induced transmembrane protein 2)
- IFITM3 (interferon induced transmembrane protein 3)
- IFNA2 (interferon alpha 2)
- IGF2R (insulin like growth factor 2 receptor)
- INPP5K (inositol polyphosphate-5-phosphatase K)
- JUN (Jun proto-oncogene, AP-1 transcription factor subunit)
- LEF1 (lymphoid enhancer binding factor 1)
- LRRC15 (leucine rich repeat containing 15)
- LRRC19 (leucine rich repeat containing 19)
- LTF (lactotransferrin)
- LY6E (lymphocyte antigen 6 family member E)
- MID2 (midline 2)
- MIR221 (microRNA 221)
- MIR222 (microRNA 222)
- MUC2 (mucin 2, oligomeric mucus/gel-forming)
- NAPEPLD (N-acyl phosphatidylethanolamine phospholipase D)
- NLRP6 (NLR family pyrin domain containing 6)
- NOD2 (nucleotide binding oligomerization domain containing 2)
- NUCKS1 (nuclear casein kinase and cyclin dependent kinase substrate 1)
- PAIP1 (poly(A) binding protein interacting protein 1)
- PC (pyruvate carboxylase)
- PHB1 (prohibitin 1)
- PI4KA (phosphatidylinositol 4-kinase alpha)
- PIK3C2G (phosphatidylinositol-4-phosphate 3-kinase catalytic subunit type 2 gamma)
- PIK3C3 (phosphatidylinositol 3-kinase catalytic subunit type 3)
- POU2F3 (POU class 2 homeobox 3)
- PPIB (peptidylprolyl isomerase B)
- PPP1R15A (protein phosphatase 1 regulatory subunit 15A)
- PRKN (parkin RBR E3 ubiquitin protein ligase)
- PSMC3 (proteasome 26S subunit, ATPase 3)
- PTX3 (pentraxin 3)
- RAB29 (RAB29, member RAS oncogene family)
- RAB5A (RAB5A, member RAS oncogene family)
- REST (RE1 silencing transcription factor)
- ROCK2 (Rho associated coiled-coil containing protein kinase 2)
- RRP1B (ribosomal RNA processing 1B)
- SMARCA4 (SWI/SNF related BAF chromatin remodeling complex subunit ATPase 4)
- SMARCB1 (SWI/SNF related BAF chromatin remodeling complex subunit B1)
- SMC5 (structural maintenance of chromosomes 5)
- SMC6 (structural maintenance of chromosomes 6)
- SNW1 (SNW domain containing 1)
- SNX3 (sorting nexin 3)
- SP1 (Sp1 transcription factor)
- SPRR2A (small proline rich protein 2A)
- STOM (stomatin)
- TAF11 (TATA-box binding protein associated factor 11)
- TARDBP (TAR DNA binding protein)
- TBC1D20 (TBC1 domain family member 20)
- TFAP4 (transcription factor AP-4)
- TMEFF1 (transmembrane protein with EGF like and two follistatin like domains 1)
- TMEM41B (transmembrane protein 41B)
- TRIM10 (tripartite motif containing 10)
- TRIM11 (tripartite motif containing 11)
- TRIM25 (tripartite motif containing 25)
- TRIM26 (tripartite motif containing 26)
- TRIM31 (tripartite motif containing 31)
- TRIM5 (tripartite motif containing 5)
- TRIM59 (tripartite motif containing 59)
- TRIM8 (tripartite motif containing 8)
- VAPA (VAMP associated protein A)
- VAPB (VAMP associated protein B and C)
- YTHDC2 (YTH N6-methyladenosine RNA binding protein C2)
- ZBED1 (zinc finger BED-type containing 1)
- ZC3H12A (zinc finger CCCH-type containing 12A)
- ZDHHC20 (zDHHC palmitoyltransferase 20)
- ZDHHC8 (zDHHC palmitoyltransferase 8)
- ZDHHC9 (zDHHC palmitoyltransferase 9)
- ZFYVE1 (zinc finger FYVE-type containing 1)
- ZNF502 (zinc finger protein 502)
- ZNF639 (zinc finger protein 639)
- ZNRD2 (zinc ribbon domain containing 2)

GO term: host-mediated perturbation of symbiont process
The process in which an host alters or subverts a process in a symbiont organism. The symbiont is defined as the smaller of the organisms involved in a symbiotic interaction.
Identifier: GO:0051851
Synonyms: modulation by host of symbiont process
Parent terms: is a modulation of process of another organism
Child terms with annotated genes: host-mediated perturbation of viral process (78); host-mediated suppression of symbiont invasion (25); host-mediated modulation of intestinal microbiota composition (9)
